# Chagas disease

Organism: Homo sapiens
Source: Rat Genome Database disease ontology annotations
Evidence codes: IAGP association of genotype and phenotype; IDA direct assay; IEP expression pattern; ISO sequence orthology

A trypanosomiasis that is a tropical parasitic disease caused by the flagellate protozoan Trypanosoma cruzi, which is transmitted to humans and other mammals by an insect vector, the blood-sucking assassin bugs of the subfamily Triatominae (family Reduviidae), most commonly species belonging to the Triatoma, Rhodnius, and Panstrongylus genera. The symptoms include fever, fatigue, body aches, headache, rash, loss of appetite, diarrhea, vomiting, swelling of the eyelids and myocarditis.

Genes annotated directly (13):
- HSPA4 (heat shock protein family A (Hsp70) member 4): IDA PMID:21801456
- PRG2 (proteoglycan 2, pro eosinophil major basic protein): IEP PMID:29545200
- IFNG (interferon gamma): ISO PMID:10684988
- SOAT1 (sterol O-acyltransferase 1): ameliorates, IAGP PMID:31236660
- CCL2 (C-C motif chemokine ligand 2): ISO PMID:16844401
- VIM (vimentin): ISO PMID:22199233 | severity, IEP PMID:22199233
- CHRM2 (cholinergic receptor muscarinic 2): IDA PMID:9148906
- CCL3 (C-C motif chemokine ligand 3): ISO PMID:16844401
- HLA-DRB1 (major histocompatibility complex, class II, DR beta 1): susceptibility, IAGP PMID:19811437
- PTGS2 (prostaglandin-endoperoxide synthase 2): ISO PMID:26305786
- F2 (coagulation factor II, thrombin): IEP PMID:20699256; IEP PMID:21866301
- IL23A (interleukin 23 subunit alpha): susceptibility, ISO PMID:23182712
- CCL5 (C-C motif chemokine ligand 5): ISO PMID:20452453

Further genes annotated to more specific terms (6):
- CXCL8 (C-X-C motif chemokine ligand 8)
- IL10 (interleukin 10)
- MBL2 (mannose binding lectin 2)
- NOS2 (nitric oxide synthase 2)
- PCNA (proliferating cell nuclear antigen)
- PIK3CG (phosphatidylinositol-4,5-bisphosphate 3-kinase catalytic subunit gamma)

Identifier: DOID:12140
Synonyms: American trypanosomiasis; Chagas' disease with digestive system involvement; Chagas' disease with nervous system involvement; Chagas' disease with other organ involvement; South American trypanosomiasis
Parent terms: is a trypanosomiasis
Child terms with annotated genes: Chagas Cardiomyopathy (8)
